Organism: Homo sapiens
Source: Harmonizome dataset HPO Gene-Disease Associations
Set type: phenotype
Association: gene-phenotype associations by mapping disease genes to disease phenotypes
Measurement: association by data aggregation

Genes (22):
AKT1, FGFR2, PIK3CA, RB1CC1, ABCC11, PPM1D, MLH1, CTNNB1, TP53, PTEN, KRAS, TSG101, TWIST1, CHEK2, STK11, PRKN, CDH1, SLC67A1, ATR, BRIP1, SDHB, MSH2

Set: breast carcinoma
Tumors or cancer of the human BREAST.. A carcinoma arising from the breast, most commonly the terminal ductal-lobular unit. It is the most common malignant tumor in females. Risk factors include country of birth, family history, menstrual and reproductive history, fibrocystic disease and epithelial hyperplasia, exogenous estrogens, contraceptive agents, and ionizing radiation. The vast majority of breast carcinomas are adenocarcinomas (ductal or lobular). Breast carcinoma spreads by direct invasion, by the lymphatic route, and by the blood vessel route. The most common site of lymph node involvement is the axilla.|A carcinoma arising from the breast, most commonly the terminal ductal-lobular unit. It is the most common malignant tumor in females. Risk factors include country of birth, family history, menstrual and reproductive history, fibrocystic disease and epithelial hyperplasia, exogenous estrogens, contraceptive agents, and ionizing radiation. The vast majority of breast carcinomas are adenocarcinomas (ductal or lobular). Breast carcinoma spreads by direct invasion, by the lymphatic route, and by the blood vessel route. The most common site of lymph node involvement is the axilla.|A carcinoma that derives_from breast tissue.|Cancer of the human MAMMARY GLAND.|Tumor or cancer of the human MAMMARY GLAND.|A carcinoma that originates from breast tissue. (Experimental Factor Ontology, EFO_0000305)
Link: http://compbio.charite.de/hpoweb/showterm?id=HP:0003002
